Organism: Homo sapiens
Source: Harmonizome dataset WikiPathways Pathways 2014
Set type: pathway

Genes (34):
ULK1, DDIT4, PRKAA2, AKT1, RICTOR, ULK2, PRR5, RHEB, FKBP1A, MLST8, ULK3, PRKAB1, PRKAB2, RPS6KB1, RAC1, PRKCA, MTOR, EIF4EBP1, TSC2, PRKAA1, AKT1S1, RRAGB, MAPKAP1, CDC42, PRR5L,
DDIT4L, PRKAG3, RRAGC, RRAGA, TSC1, RRAGD, PRKAG1, RPTOR, PRKAG2

Gene set: TOR Signaling(Homo sapiens)
Link: http://www.wikipathways.org/instance/WP1471_r82750
